HOXB8 (homeobox B8)
Homo sapiens, TFLink, small-scale evidence

Targets (1):
- NCAM1 (neural cell adhesion molecule 1): inferred by curator [TRED]; PMID 17202159
